Set: stress-activated MAPK cascade
Species: Homo sapiens
Database: Harmonizome dataset GO Biological Process Annotations 2025
Description: A series of molecular signals in which a stress-activated MAP kinase cascade relays one or more of the signals; MAP kinase cascades involve at least three protein kinase activities and culminate in the phosphorylation and activation of a MAP kinase. (Gene Ontology, GO_0051403)
Link: http://amigo.geneontology.org/amigo/term/GO:0051403
Set type: biological process
Association: gene-biological process associations from curated gene annotations
Measurement: association by literature curation

Genes (16):
MAP3K5, CCM2, MAP2K7, MAP3K7, IKBKB, MAPK8, PBK, MAP3K13, MAPK3, MAP3K20, MAPK1, MAPK11, MAP2K6, TAOK2, MAPK13, MAPK14
